Organism: Mus musculus
Source: PANTHER Pathway, Enrichment Map gene sets
Note: members projected from human orthologs

Genes (5):
Dhfr, Mthfd1l, Mthfd2, Mtr, Tyms

Pathway: Formyltetrahydroformate biosynthesis
Identifier: P02743
